GO term: negative regulation of cell cycle
Species: Xenopus laevis
Database: Gene Ontology annotations
Description: Any process that stops, prevents or reduces the rate or extent of progression through the cell cycle.
Identifier: GO:0045786
Synonyms: down regulation of progression through cell cycle; down-regulation of progression through cell cycle; downregulation of progression through cell cycle; negative regulation of cell cycle progression; negative regulation of progression through cell cycle
Parent terms: is a negative regulation of cellular process; is a regulation of cell cycle
Regulates: negatively regulates cell cycle
Child terms with annotated genes: negative regulation of cell cycle process (76); negative regulation of cyclin-dependent protein serine/threonine kinase activity (1); negative regulation of mitotic cell cycle (55); negative regulation of meiotic cell cycle (7)
Aspect: biological process
Evidence codes: IDA direct assay; IEA electronic annotation

Genes annotated directly (1):
- wee1.S (WEE1 G2 checkpoint kinase S homeolog): acts upstream of or within, IDA PMID:17961226; IEA

Genes annotated directly: acts upstream of or within, IEA (4):
- wee1.L (WEE1 G2 checkpoint kinase L homeolog)
- wee2.S (WEE2 oocyte meiosis inhibiting kinase S homeolog)
- wee2.L (WEE2 oocyte meiosis inhibiting kinase L homeolog)
- ppp1r13b.L (protein phosphatase 1 regulatory subunit 13B L homeolog)

Further genes annotated to more specific terms (83):
- mad1l1.L (mitotic arrest deficient 1 like 1 L homeolog)
- prmt5.S (protein arginine methyltransferase 5 S homeolog)
- poc5.L (POC5 centriolar protein L homeolog)
- cep63.L (centrosomal protein 63kDa L homeolog)
- tipin.S (timeless interacting protein S homeolog)
- clspn.S (claspin S homeolog)
- rad9b.L (RAD9 checkpoint clamp component B L homeolog)
- rpa2.L (replication protein A2 L homeolog)
- brinp1.S (bone morphogenetic protein/retinoic acid inducible neural-specific 1 S homeolog)
- bub1b.L (BUB1B, mitotic checkpoint serine/threonine kinase L homeolog)
- zfp36l2.S (ZFP36 ring finger protein-like 2 S homeolog)
- mad2l1.S (mitotic arrest deficient 2 like 1 S homeolog)
- fbxo43.S (F-box protein 43 S homeolog)
- cdkn2d.S (cyclin-dependent kinase inhibitor 2D S homeolog)
- abraxas1.S (abraxas 1, BRCA1 A complex subunit S homeolog)
- apc.L (adenomatous polyposis coli L homeolog)
- taok1.S (TAO kinase 1 S homeolog)
- atr.L (ATR serine/threonine kinase L homeolog)
- atm.L (ATM serine/threonine kinase L homeolog)
- saxo6.L (stabilizer of axonemal microtubules 6 L homeolog)
- prmt2.L (protein arginine methyltransferase 2 L homeolog)
- chfr.L (checkpoint with forkhead and ring finger domains, E3 ubiquitin protein ligase L homeolog)
- atrip.S (ATR interacting protein S homeolog)
- ttk.S (TTK protein kinase S homeolog)
- topbp1.L (DNA topoisomerase II binding protein 1 L homeolog)
- ticrr.S (TOPBP1-interacting checkpoint and replication regulator S homeolog)
- nabp2.S (nucleic acid binding protein 2 S homeolog)
- spdl1.L (spindle apparatus coiled-coil protein 1 L homeolog)
- kntc1.L (kinetochore associated 1 L homeolog)
- fbxo31.L (F-box protein 31 L homeolog)
- donson.L (downstream neighbor of SON L homeolog)
- rad1.L (RAD1 checkpoint DNA exonuclease L homeolog)
- chek1.S (checkpoint kinase 1 S homeolog)
- chmp4c.L (charged multivesicular body protein 4C L homeolog)
- dusp1.L (dual specificity phosphatase 1 L homeolog)
- babam1.L (BRISC and BRCA1 A complex member 1 L homeolog)
- cdkn2d.L (cyclin-dependent kinase inhibitor 2D L homeolog)
- fbxo5.S (F-box protein 5 S homeolog)
- bub1.L (BUB1 mitotic checkpoint serine/threonine kinase L homeolog)
- nabp2.L (nucleic acid binding protein 2 L homeolog)
- hus1.L (HUS1 checkpoint clamp component L homeolog)
- fbxo43.L (F-box protein 43 L homeolog)
- brinp2.S (BMP/retinoic acid inducible neural specific 2 S homeolog)
- prkdc.L (protein kinase, DNA-activated, catalytic subunit L homeolog)
- aurkb.L (aurora kinase B L homeolog)
- rad9a.L (RAD9 checkpoint clamp component A L homeolog)
- brinp3.S (bone morphogenetic protein/retinoic acid inducible neural-specific 3 S homeolog)
- dna2.S (DNA replication helicase/nuclease 2 S homeolog)
- rpa2.S (replication protein A2 S homeolog)
- rhno1.S (RAD9-HUS1-RAD1 interacting nuclear orphan 1 S homeolog)
- babam2.L (BRISC and BRCA1 A complex member 2 L homeolog)
- fbxo5.L (F-box protein 5 L homeolog)
- mad2l1.L (mitotic arrest deficient 2 like 1 L homeolog)
- hormad1.S (HORMA domain containing 1 S homeolog)
- brinp3.L (bone morphogenetic protein/retinoic acid inducible neural-specific 3 L homeolog)
- taok1.L (TAO kinase 1 L homeolog)
- atrip.L (ATR interacting protein L homeolog)
- spdl1.S (spindle apparatus coiled-coil protein 1 S homeolog)
- nbn.L (nibrin L homeolog)
- ccnf.L (cyclin F L homeolog)
- tpr.S (translocated promoter region, nuclear basket protein S homeolog)
- dusp1.S (dual specificity phosphatase 1 S homeolog)
- plk1.S (polo like kinase 1 S homeolog)
- aurkb.S (aurora kinase B S homeolog)
- brinp1.L (bone morphogenetic protein/retinoic acid inducible neural-specific 1 L homeolog)
- ticrr.L (TOPBP1-interacting checkpoint and replication regulator L homeolog)
- dtl.S (denticleless E3 ubiquitin protein ligase homolog S homeolog)
- taok3.L (TAO kinase 3 L homeolog)
- taok2.L (TAO kinase 2 L homeolog)
- zfp36l2.L (ZFP36 ring finger protein-like 2 L homeolog)
- znf207.S (zinc finger protein 207 S homeolog)
- brcc3.L (BRCA1/BRCA2-containing complex subunit 3 L homeolog)
- chek1.L (checkpoint kinase 1 L homeolog)
- brinp2.L (BMP/retinoic acid inducible neural specific 2 L homeolog)
- pkmyt1.S (protein kinase, membrane associated tyrosine/threonine 1 S homeolog)
- eif2ak4.L (eukaryotic translation initiation factor 2 alpha kinase 4 L homeolog)
- zw10.L (zw10 kinetochore protein L homeolog)
- zwilch.S (zwilch kinetochore protein S homeolog)
- rad17.L (RAD17 checkpoint clamp loader component L homeolog)
- ccnd1.L (cyclin D1 L homeolog)
- tipin.L (timeless interacting protein L homeolog)
- dtl.L (denticleless E3 ubiquitin protein ligase homolog L homeolog)
- fbxo31.S (F-box protein 31 S homeolog)
